# Elevated expression in retina (tissue) (part 1 of 2)

Organism: Homo sapiens
Source: Human Protein Atlas

Genes (768):
- AANAT: (tissue enhanced, 10.2 nTPM)
- ABCA4: (group enriched, 328.7 nTPM)
- ABCG4: (group enriched, 48.3 nTPM)
- ABHD12B: (group enriched, 13.3 nTPM)
- ACSL6: (tissue enhanced, 42.4 nTPM)
- ADAMTS3: (tissue enhanced, 7.8 nTPM)
- ADCY1: (group enriched, 49.2 nTPM)
- ADGRG4: (tissue enhanced, 1.1 nTPM)
- AGAP1: (tissue enhanced, 43.5 nTPM)
- AGBL4 (AGBL carboxypeptidase 4): (tissue enhanced, 4.4 nTPM)
- AGTPBP1: (tissue enhanced, 43.1 nTPM)
- AHI1: (tissue enhanced, 25.2 nTPM)
- AIPL1: (tissue enriched, 775.1 nTPM)
- AL354822.1: (tissue enhanced, 5.1 nTPM)
- ALDOC: (group enriched, 1098.1 nTPM)
- ALG1L2: (tissue enhanced, 2.4 nTPM)
- AMER2: (group enriched, 23.9 nTPM)
- AMPH: (group enriched, 61.1 nTPM)
- ANK2 (ankyrin 2): (tissue enhanced, 118.1 nTPM)
- ANKRD33: (tissue enriched, 17.0 nTPM)
- ANKRD33B: (tissue enriched, 47.3 nTPM)
- ANKRD36: (tissue enhanced, 18.1 nTPM)
- ANO2: (tissue enriched, 190.9 nTPM)
- AP3B2: (group enriched, 30.5 nTPM)
- ARHGAP11B: (tissue enhanced, 4.7 nTPM)
- ARHGAP42: (tissue enhanced, 29.2 nTPM)
- ARHGEF9: (tissue enhanced, 81.7 nTPM)
- ARK2C: (group enriched, 16.9 nTPM)
- ARL13B: (tissue enhanced, 16.8 nTPM)
- ARL3: (tissue enhanced, 89.3 nTPM)
- ARL6: (tissue enhanced, 35.2 nTPM)
- ARMC9: (tissue enhanced, 40.6 nTPM)
- ARR3: (tissue enriched, 357.5 nTPM)
- ASIC2: (group enriched, 4.2 nTPM)
- ASIC4: (group enriched, 6.0 nTPM)
- ASTN1: (tissue enhanced, 13.0 nTPM)
- ATCAY: (tissue enhanced, 16.3 nTPM)
- ATP1A3: (group enriched, 271.7 nTPM)
- ATP1B2: (group enriched, 570.1 nTPM)
- ATP8A2: (group enriched, 13.7 nTPM)
- B3GAT2: (group enriched, 17.0 nTPM)
- B4GALT6: (tissue enhanced, 24.7 nTPM)
- BBS12: (tissue enhanced, 16.3 nTPM)
- BBS7 (Bardet-Biedl syndrome 7): (tissue enhanced, 52.4 nTPM)
- BCO2: (tissue enhanced, 51.8 nTPM)
- BHLHE41: (tissue enhanced, 113.5 nTPM)
- BTBD8: (group enriched, 16.7 nTPM)
- C1orf146: (group enriched, 1.9 nTPM)
- C1QL3: (group enriched, 6.9 nTPM)
- C7orf33: (tissue enriched, 1.3 nTPM)
- CA10: (tissue enhanced, 41.2 nTPM)
- CA14: (tissue enhanced, 36.5 nTPM)
- CABP2: (tissue enriched, 6.8 nTPM)
- CABP4: (tissue enriched, 63.1 nTPM)
- CABP5: (tissue enriched, 360.1 nTPM)
- CACNA1F: (tissue enriched, 116.2 nTPM)
- CACNA1G: (tissue enhanced, 8.0 nTPM)
- CACNA2D4: (tissue enriched, 18.7 nTPM)
- CACNB2: (tissue enhanced, 19.5 nTPM)
- CACNG2: (group enriched, 2.6 nTPM)
- CACNG5: (tissue enriched, 14.6 nTPM)
- CADM1: (tissue enhanced, 266.5 nTPM)
- CADM2: (group enriched, 87.9 nTPM)
- CADPS: (tissue enhanced, 170.8 nTPM)
- CAMK1D: (tissue enhanced, 53.6 nTPM)
- CAMSAP1: (tissue enhanced, 97.9 nTPM)
- CAPS2: (tissue enhanced, 9.4 nTPM)
- CATSPER2: (tissue enhanced, 21.4 nTPM)
- CC2D2A: (tissue enhanced, 78.4 nTPM)
- CCDC13 (coiled-coil domain containing 13): (tissue enhanced, 4.0 nTPM)
- CCDC136: (group enriched, 48.7 nTPM)
- CCDC144A: (tissue enhanced, 11.9 nTPM)
- CCDC172: (group enriched, 2.9 nTPM)
- CCDC177: (group enriched, 4.1 nTPM)
- CCDC180: (group enriched, 6.0 nTPM)
- CCDC181: (tissue enhanced, 37.0 nTPM)
- CCDC39: (tissue enhanced, 20.2 nTPM)
- CCDC92B: (group enriched, 3.9 nTPM)
- CCNA2: (tissue enhanced, 29.4 nTPM)
- CCSAP (centriole, cilia and spindle associated protein): (tissue enhanced, 23.9 nTPM)
- CCSER1: (tissue enhanced, 3.1 nTPM)
- CDC14C: (group enriched, 4.1 nTPM)
- CDCA3: (tissue enhanced, 61.8 nTPM)
- CDH12: (tissue enhanced, 10.8 nTPM)
- CDH20: (tissue enhanced, 10.2 nTPM)
- CDH7: (group enriched, 3.4 nTPM)
- CDHR1: (group enriched, 291.2 nTPM)
- CDK5R2 (cyclin dependent kinase 5 regulatory subunit 2): (group enriched, 24.4 nTPM)
- CDKL2: (tissue enhanced, 8.9 nTPM)
- CECR2: (tissue enhanced, 11.8 nTPM)
- CERKL: (tissue enhanced, 19.5 nTPM)
- CFAP47: (tissue enhanced, 1.4 nTPM)
- CFAP54: (tissue enhanced, 5.6 nTPM)
- CFAP65: (tissue enhanced, 8.5 nTPM)
- CFAP96: (group enriched, 12.5 nTPM)
- CHRNA3: (group enriched, 49.6 nTPM)
- CHRNA6: (tissue enhanced, 3.0 nTPM)
- CHRNB2: (group enriched, 7.7 nTPM)
- CHRNB3: (group enriched, 3.5 nTPM)
- CHRNB4: (tissue enhanced, 2.6 nTPM)
- CLASP2: (tissue enhanced, 117.3 nTPM)
- CLCN4: (tissue enhanced, 35.1 nTPM)
- CLEC2L: (tissue enhanced, 9.5 nTPM)
- CLEC4F: (tissue enhanced, 16.0 nTPM)
- CLMB: (tissue enhanced, 25.7 nTPM)
- CLRN1: (group enriched, 11.8 nTPM)
- CLSPN: (tissue enhanced, 6.3 nTPM)
- CLUL1 (clusterin like 1): (tissue enriched, 275.9 nTPM)
- CLVS1: (tissue enhanced, 4.8 nTPM)
- CLVS2: (group enriched, 7.6 nTPM)
- CNGA1: (tissue enriched, 244.8 nTPM)
- CNGA3: (tissue enhanced, 5.4 nTPM)
- CNGB1: (tissue enriched, 557.0 nTPM)
- CNGB3: (tissue enhanced, 11.6 nTPM)
- CNKSR2: (group enriched, 16.6 nTPM)
- CNMD: (group enriched, 7.7 nTPM)
- CNNM4: (tissue enhanced, 36.0 nTPM)
- CNTNAP2: (group enriched, 13.4 nTPM)
- CNTNAP5: (group enriched, 2.7 nTPM)
- COL11A1: (tissue enhanced, 8.9 nTPM)
- COL25A1: (tissue enhanced, 20.3 nTPM)
- COL2A1: (group enriched, 5.2 nTPM)
- COL4A3: (tissue enhanced, 33.6 nTPM)
- COMMD3-BMI1: (tissue enhanced, 9.4 nTPM)
- CORO2B: (tissue enhanced, 41.9 nTPM)
- CPA6: (tissue enhanced, 2.1 nTPM)
- CPE: (tissue enhanced, 687.1 nTPM)
- CPLX3 (complexin 3): (group enriched, 91.5 nTPM)
- CPLX4: (tissue enriched, 291.7 nTPM)
- CPNE6 (copine 6): (group enriched, 22.1 nTPM)
- CRABP1: (tissue enhanced, 505.1 nTPM)
- CRB1: (tissue enriched, 69.2 nTPM)
- CRB2: (tissue enhanced, 7.5 nTPM)
- CRMP1: (tissue enhanced, 52.8 nTPM)
- CRX: (tissue enriched, 202.2 nTPM)
- CRYAA: (group enriched, 95.5 nTPM)
- CSMD1: (group enriched, 1.4 nTPM)
- CSPG5: (group enriched, 26.3 nTPM)
- CTNNA2: (group enriched, 74.5 nTPM)
- CTXN2: (tissue enhanced, 1.1 nTPM)
- CXXC4: (tissue enhanced, 6.9 nTPM)
- CYB5R2: (tissue enhanced, 129.1 nTPM)
- DACH1: (tissue enhanced, 19.3 nTPM)
- DCDC1: (tissue enhanced, 2.7 nTPM)
- DCLK2: (tissue enhanced, 17.1 nTPM)
- DCST1 (DC-STAMP domain containing 1): (group enriched, 2.4 nTPM)
- DCST2: (tissue enhanced, 7.9 nTPM)
- DCX: (tissue enhanced, 2.0 nTPM)
- DDC: (tissue enhanced, 162.8 nTPM)
- DDX25: (tissue enhanced, 20.2 nTPM)
- DENND4A: (tissue enhanced, 54.8 nTPM)
- DGKE: (tissue enhanced, 31.9 nTPM)
- DGKI: (tissue enhanced, 6.3 nTPM)
- DIPK1C: (tissue enhanced, 15.3 nTPM)
- DISC1: (tissue enhanced, 20.2 nTPM)
- DISP3: (group enriched, 4.2 nTPM)
- DLG4: (group enriched, 200.9 nTPM)
- DNAAF4: (tissue enhanced, 27.4 nTPM)
- DNAH17: (group enriched, 2.3 nTPM)
- DNAH2: (group enriched, 19.2 nTPM)
- DNAJC6 (DnaJ heat shock protein family (Hsp40) member C6): (group enriched, 48.9 nTPM)
- DOC2B: (tissue enhanced, 39.0 nTPM)
- DOCK3: (tissue enhanced, 9.3 nTPM)
- DOK6: (tissue enhanced, 20.6 nTPM)
- DPF3: (tissue enhanced, 4.8 nTPM)
- DRD1: (group enriched, 7.8 nTPM)
- DSCAM: (group enriched, 1.7 nTPM)
- DSCAML1: (tissue enhanced, 18.7 nTPM)
- DTNBP1: (tissue enhanced, 117.7 nTPM)
- EFR3A: (tissue enhanced, 112.6 nTPM)
- EIF4E1B: (tissue enhanced, 2.5 nTPM)
- ELFN2: (group enriched, 5.6 nTPM)
- ELMOD1 (ELMO domain containing 1): (group enriched, 30.2 nTPM)
- ELOVL2 (ELOVL fatty acid elongase 2): (tissue enhanced, 25.8 nTPM)
- ELOVL4: (tissue enhanced, 163.6 nTPM)
- EML5: (tissue enhanced, 8.4 nTPM)
- EML6: (tissue enhanced, 11.3 nTPM)
- ENO2: (group enriched, 1573.2 nTPM)
- ENSG00000249590: (tissue enhanced, 6.3 nTPM)
- ENSG00000251184: (group enriched, 2.3 nTPM)
- ENSG00000251569: (group enriched, 16.6 nTPM)
- ENSG00000256349: (tissue enhanced, 2.1 nTPM)
- ENSG00000258881: (tissue enhanced, 1.2 nTPM)
- ENSG00000258989: (tissue enhanced, 8.2 nTPM)
- ENSG00000266953: (group enriched, 2.4 nTPM)
- ENSG00000267952: (tissue enhanced, 4.7 nTPM)
- ENSG00000268163: (tissue enhanced, 1.1 nTPM)
- ENSG00000268465: (tissue enhanced, 4.6 nTPM)
- ENSG00000268533: (tissue enhanced, 7.8 nTPM)
- ENSG00000268643: (tissue enhanced, 10.0 nTPM)
- ENSG00000280571: (tissue enriched, 7.1 nTPM)
- ENSG00000285082: (tissue enhanced, 2.2 nTPM)
- ENSG00000285283: (tissue enhanced, 6.6 nTPM)
- ENSG00000285382: (tissue enhanced, 1.2 nTPM)
- ENSG00000285982: (tissue enhanced, 6.3 nTPM)
- ENSG00000288593: (tissue enriched, 15.2 nTPM)
- ENSG00000289715: (tissue enriched, 21.3 nTPM)
- ENSG00000290316: (tissue enhanced, 1.2 nTPM)
- EPB41: (tissue enhanced, 74.1 nTPM)
- EPB41L2: (tissue enhanced, 327.6 nTPM)
- ESPN: (tissue enhanced, 109.8 nTPM)
- ESRRB: (group enriched, 33.9 nTPM)
- ESRRG: (tissue enhanced, 33.5 nTPM)
- EXOC6: (tissue enriched, 152.0 nTPM)
- EYS: (tissue enriched, 23.1 nTPM)
- EZH1: (tissue enhanced, 123.7 nTPM)
- FABP12: (tissue enriched, 52.1 nTPM)
- FABP7: (tissue enhanced, 162.4 nTPM)
- FAIM: (tissue enriched, 217.5 nTPM)
- FAM124A: (tissue enhanced, 23.8 nTPM)
- FAM135B: (group enriched, 9.1 nTPM)
- FAM161A: (tissue enriched, 26.9 nTPM)
- FAM169A: (tissue enhanced, 72.5 nTPM)
- FAM184B: (tissue enhanced, 1.6 nTPM)
- FAM246C: (tissue enhanced, 1.1 nTPM)
- FAM90A11: (tissue enhanced, 1.1 nTPM)
- FGF9: (tissue enhanced, 7.6 nTPM)
- FIGLA: (tissue enhanced, 1.0 nTPM)
- FIMP1 (fertilization-influencing membrane protein 1): (group enriched, 33.2 nTPM)
- FMN1 (formin 1): (tissue enhanced, 27.8 nTPM)
- FMN2: (tissue enhanced, 15.4 nTPM)
- FOXI3: (group enriched, 1.8 nTPM)
- FRMD5: (tissue enhanced, 18.5 nTPM)
- FRMPD1: (tissue enriched, 63.9 nTPM)
- FRMPD2: (tissue enriched, 22.9 nTPM)
- FRMPD4: (group enriched, 3.9 nTPM)
- FRZB: (group enriched, 312.2 nTPM)
- FSBP: (tissue enriched, 11.1 nTPM)
- FSCN2: (tissue enhanced, 8.1 nTPM)
- FSD1L: (tissue enhanced, 40.1 nTPM)
- FSTL5: (group enriched, 87.8 nTPM)
- FUT3: (tissue enhanced, 76.2 nTPM)
- FZD3: (tissue enhanced, 13.6 nTPM)
- G6PC2: (group enriched, 11.4 nTPM)
- GABRA1: (group enriched, 16.5 nTPM)
- GABRA3: (group enriched, 8.3 nTPM)
- GABRB3 (gamma-aminobutyric acid type A receptor subunit beta3): (tissue enhanced, 28.0 nTPM)
- GABRG2: (group enriched, 10.3 nTPM)
- GABRG3: (tissue enhanced, 25.1 nTPM)
- GABRR1: (tissue enriched, 22.8 nTPM)
- GABRR2: (tissue enriched, 29.1 nTPM)
- GABRR3: (tissue enriched, 8.1 nTPM)
- GAD1: (group enriched, 27.5 nTPM)
- GALNT13: (tissue enhanced, 9.2 nTPM)
- GDF10: (tissue enhanced, 17.0 nTPM)
- GDF11 (growth differentiation factor 11): (tissue enhanced, 20.0 nTPM)
- GDPD4: (tissue enhanced, 1.4 nTPM)
- GDPD5: (tissue enhanced, 77.5 nTPM)
- GET1-SH3BGR (GET1-SH3BGR readthrough): (tissue enhanced, 5.4 nTPM)
- GIPC3 (GIPC PDZ domain containing family member 3): (tissue enhanced, 15.5 nTPM)
- GJD2: (tissue enhanced, 19.8 nTPM)
- GLB1L2: (tissue enhanced, 149.1 nTPM)
- GLMN: (tissue enhanced, 36.2 nTPM)
- GLRA1: (tissue enriched, 2.3 nTPM)
- GLRA2: (tissue enhanced, 3.0 nTPM)
- GNAO1: (tissue enhanced, 48.0 nTPM)
- GNAT1: (tissue enriched, 1040.7 nTPM)
- GNAT2: (tissue enriched, 73.0 nTPM)
- GNB1: (tissue enriched, 2147.2 nTPM)
- GNB3: (tissue enriched, 396.1 nTPM)
- GNB5: (tissue enhanced, 111.3 nTPM)
- GNG13: (group enriched, 51.9 nTPM)
- GNGT1: (tissue enriched, 1760.3 nTPM)
- GNGT2: (tissue enriched, 145.5 nTPM)
- GPM6B: (group enriched, 180.8 nTPM)
- GPR12 (G protein-coupled receptor 12): (tissue enhanced, 7.8 nTPM)
- GPR137B: (tissue enhanced, 125.6 nTPM)
- GPR137C: (group enriched, 15.4 nTPM)
- GPR158: (group enriched, 4.2 nTPM)
- GPR160: (tissue enhanced, 96.9 nTPM)
- GPR179: (tissue enriched, 12.8 nTPM)
- GPR37: (group enriched, 36.2 nTPM)
- GPR61 (G protein-coupled receptor 61): (tissue enhanced, 2.3 nTPM)
- GPR75: (tissue enhanced, 7.1 nTPM)
- GPR85: (group enriched, 11.2 nTPM)
- GPRIN1: (tissue enhanced, 6.4 nTPM)
- GRAMD1B: (tissue enhanced, 89.2 nTPM)
- GRIA1: (tissue enhanced, 29.4 nTPM)
- GRIA3 (glutamate ionotropic receptor AMPA type subunit 3): (tissue enhanced, 15.5 nTPM)
- GRIA4: (group enriched, 28.6 nTPM)
- GRIK1: (group enriched, 36.4 nTPM)
- GRK1: (tissue enriched, 39.5 nTPM)
- GRK7: (tissue enriched, 10.4 nTPM)
- GRM1: (tissue enhanced, 5.1 nTPM)
- GRM6: (tissue enriched, 39.6 nTPM)
- GSC2: (group enriched, 1.0 nTPM)
- GUCA1A: (tissue enriched, 703.2 nTPM)
- GUCA1ANB-GUCA1A: (tissue enriched, 43.9 nTPM)
- GUCA1B: (tissue enriched, 432.4 nTPM)
- GUCA1C: (tissue enriched, 274.8 nTPM)
- GUCY2D (guanylate cyclase 2D, retinal): (tissue enriched, 31.7 nTPM)
- GUCY2F: (tissue enriched, 39.1 nTPM)
- GVQW3: (tissue enhanced, 13.2 nTPM)
- H3C14: (tissue enhanced, 1.3 nTPM)
- HCN1 (hyperpolarization activated cyclic nucleotide gated potassium channel 1): (tissue enriched, 16.3 nTPM)
- HERC3 (HECT and RLD domain containing E3 ubiquitin protein ligase 3): (tissue enriched, 105.6 nTPM); (tissue enhanced, 7.9 nTPM)
- HK2: (tissue enhanced, 133.5 nTPM)
- HKDC1 (hexokinase domain containing 1): (tissue enhanced, 43.4 nTPM)
- HMX1: (group enriched, 2.2 nTPM)
- HOOK1: (tissue enhanced, 46.7 nTPM)
- HS3ST3B1: (tissue enhanced, 10.7 nTPM)
- HTR1F: (tissue enhanced, 3.3 nTPM)
- HYDIN (HYDIN axonemal central pair apparatus protein): (tissue enhanced, 6.3 nTPM)
- IFITM10: (tissue enhanced, 1.3 nTPM)
- IGFL4: (group enriched, 46.4 nTPM)
- IGSF11: (tissue enhanced, 46.9 nTPM)
- IGSF9: (tissue enhanced, 26.2 nTPM)
- ILDR2 (immunoglobulin like domain containing receptor 2): (tissue enhanced, 9.8 nTPM)
- IMPDH1: (tissue enhanced, 98.6 nTPM)
- IMPG1: (tissue enriched, 621.3 nTPM)
- IMPG2: (tissue enriched, 282.9 nTPM)
- INA: (group enriched, 90.1 nTPM)
- INSL6: (group enriched, 6.1 nTPM)
- INSM2: (tissue enhanced, 2.5 nTPM)
- INSYN2A: (tissue enhanced, 1.4 nTPM)
- INTU: (tissue enhanced, 12.2 nTPM)
- ISL1: (tissue enhanced, 21.2 nTPM)
- KCNA2: (group enriched, 8.9 nTPM)
- KCNB1: (tissue enriched, 106.5 nTPM)
- KCNB2: (tissue enhanced, 4.2 nTPM)
- KCNG4 (potassium voltage-gated channel modifier subfamily G member 4): (tissue enriched, 3.6 nTPM)
- KCNH5: (tissue enhanced, 4.1 nTPM)
- KCNH6 (potassium voltage-gated channel subfamily H member 6): (tissue enhanced, 4.1 nTPM)
- KCNH7: (tissue enhanced, 1.4 nTPM)
- KCNH8: (group enriched, 3.2 nTPM)
- KCNIP4: (tissue enhanced, 16.8 nTPM)
- KCNJ10: (tissue enhanced, 34.0 nTPM)
- KCNJ14 (potassium inwardly rectifying channel subfamily J member 14): (tissue enriched, 54.4 nTPM)
- KCNV2: (tissue enriched, 268.2 nTPM)
- KCTD16: (tissue enhanced, 1.8 nTPM)
- KCTD7: (tissue enhanced, 60.9 nTPM)
- KCTD8: (group enriched, 6.3 nTPM)
- KHDRBS2: (tissue enhanced, 3.7 nTPM)
- KIAA1614: (tissue enhanced, 27.3 nTPM)
- KIF1A (kinesin family member 1A): (tissue enhanced, 54.3 nTPM)
- KIF1B: (tissue enhanced, 118.5 nTPM)
- KIF21A: (tissue enhanced, 71.9 nTPM)
- KIF21B: (tissue enhanced, 19.9 nTPM)
- KIF25: (group enriched, 2.3 nTPM)
- KIF3A: (tissue enhanced, 31.3 nTPM)
- KRABD2: (tissue enriched, 31.9 nTPM)
- KREMEN2: (tissue enhanced, 3.8 nTPM)
- KRT222: (tissue enhanced, 7.4 nTPM)
- KRT40 (keratin 40): (group enriched, 2.7 nTPM)
- LACTBL1: (tissue enriched, 3.6 nTPM)
- LAPTM4B: (tissue enhanced, 352.2 nTPM)
- LBHD1: (tissue enhanced, 53.4 nTPM)
- LGALSL: (tissue enhanced, 83.9 nTPM)
- LHFPL3: (group enriched, 12.5 nTPM)
- LHFPL4: (group enriched, 8.7 nTPM)
- LHX2: (group enriched, 31.7 nTPM)
- LHX4: (tissue enriched, 14.3 nTPM)
- LIN7A: (tissue enhanced, 24.6 nTPM)
- LIX1: (group enriched, 39.5 nTPM)
- LNP1: (tissue enhanced, 42.7 nTPM)
- LOC122455340: (tissue enriched, 16.1 nTPM)
- LOC127898562: (group enriched, 2.5 nTPM)
- LRFN2: (group enriched, 2.9 nTPM)
- LRIT1: (tissue enriched, 23.8 nTPM)
- LRIT2: (tissue enriched, 54.7 nTPM)
- LRIT3: (tissue enriched, 16.3 nTPM)
- LRP2: (tissue enhanced, 27.1 nTPM)
- LRP2BP: (tissue enhanced, 26.8 nTPM)
- LRRC39: (tissue enhanced, 109.2 nTPM)
- LRRC4C: (group enriched, 15.8 nTPM)
- LRRTM4: (group enriched, 6.1 nTPM)
- LRTM1: (tissue enhanced, 73.1 nTPM)
- LSAMP: (tissue enhanced, 37.7 nTPM)
- LYG2: (group enriched, 3.2 nTPM)
- MAB21L1: (group enriched, 62.9 nTPM)
- MAB21L3: (tissue enhanced, 14.1 nTPM)
- MAGI3: (tissue enhanced, 32.2 nTPM)
- MAK: (tissue enriched, 110.1 nTPM)
- MAP1B: (tissue enhanced, 143.5 nTPM)
- MAP2: (group enriched, 379.4 nTPM)
- MAP6: (tissue enhanced, 89.1 nTPM)
- MARCHF1: (tissue enhanced, 21.3 nTPM)
- MATN1: (tissue enriched, 4.6 nTPM)
- MC4R: (group enriched, 3.6 nTPM)
- MCF2L2: (tissue enhanced, 26.3 nTPM)
- MCUR1: (tissue enhanced, 75.6 nTPM)
- MDGA2: (group enriched, 4.1 nTPM)
- MEGF10: (tissue enhanced, 7.4 nTPM)
- MEGF11: (group enriched, 11.3 nTPM)
